Carney complex
Drosophila melanogaster, Alliance of Genome Resources disease annotations

A syndrome characterized by myxomas, spotty pigmentation of the skin and endocrine overactivity.

Identifier: DOID:0050471
Synonyms: CAR; Carney complex, type 1; Carney complex, type 2; Carney complex, type I; Carney complex, type II; Carney Myxoma Endocrine Complex
Parent terms: is a autosomal dominant disease; is a syndrome; is a Skin Abnormalities; is a Myxoma; is a Multiple Abnormalities
Evidence codes: IEA electronic annotation

Associated genes (2):
- Mhc (Myosin heavy chain): implicated via orthology, IEA based on MYH8 (Hsa)
- Pka-R1 (Protein kinase, cAMP-dependent, regulatory subunit type 1): implicated via orthology, IEA based on PRKAR1A (Hsa), Prkar1a (Mmu)
